GO term: Kdo transferase activity
Species: Escherichia coli K-12
Database: Gene Ontology annotations
Description: Catalysis of the reactions: (KDO)-lipid IVA + CMP-3-deoxy-D-manno-octulosonate = KDO2-lipid IVA + CMP, and lipid IVA + CMP-3-deoxy-D-manno-octulosonate = (KDO)-lipid IVA + CMP.
Identifier: GO:0043842
Synonyms: 3-deoxy-D-manno-octulosonic-acid transferase activity
Parent terms: is a glycosyltransferase activity
Aspect: molecular function
Evidence codes: IEA electronic annotation

Genes annotated directly (2):
- waaA (KDO transferase): enables, IEA
- waaZ (lipopolysaccharide core biosynthesis protein WaaZ): enables, IEA
